Organism: Danio rerio
Source: Gene Ontology annotations
Aspect: cellular component
Evidence codes: IBA biological aspect of ancestor

Genes annotated directly (1):
- fanci (FA complementation group I): part of, IBA

Further genes annotated to more specific terms (3):
xrcc4 nhej1 dclre1c

GO term: DNA repair complex
A protein complex involved in DNA repair processes including direct reversal, base excision repair, nucleotide excision repair, photoreactivation, bypass, double-strand break repair pathway, and mismatch repair pathway.
Identifier: GO:1990391
Synonyms: DNA damage repair complex
Parent terms: is a catalytic complex
Child terms with annotated genes: nonhomologous end joining complex (3)
